Organism: Homo sapiens
Source: Enrichr library PFOCR Pathways 2023
Set type: genes read from a pathway figure of a published paper
Resource: https://pfocr.wikipathways.org/

Genes (9):
- BRCA1 (BRCA1 DNA repair associated)
- BRCA2 (BRCA2 DNA repair associated)
- EXO1 (exonuclease 1)
- LIG3 (DNA ligase 3)
- PALB2 (partner and localizer of BRCA2)
- PARP1 (poly(ADP-ribose) polymerase 1)
- POLE (DNA polymerase epsilon, catalytic subunit)
- RAD51 (RAD51 recombinase)
- XRCC1 (X-ray repair cross complementing 1)

Set: PMC6039108 F3
Study: PMC6039108
